EGFR Nuclear Signaling in Colorectal Cancer
Homo sapiens, Enrichr library Elsevier Pathway Collection

Set type: genes taking part in a curated pathway
Resource: http://www.transgene.ru/disease-pathways/

Genes (22):
MDC1 AURKA STAT5A EGF PRKDC DNM2 STAT3 PTGS2 DHX9 ADAM17 E2F1 PCNA XPO1 ABCG2 NOS2 CCND1 FABP3 MYB CAV1 PIKFYVE PRKCE EGFR
